Relations of Homo sapiens C19orf47 in curated interaction databases, through Pathway Commons

C19orf47 interacts with CCDC8 (BioGRID) [PMID 24711643]; CHD3 (BioGRID) [PMID 28977666]; DDX39B (BioGRID) [PMID 35271311]; EIF4A3 (BioGRID) [PMID 29395067]; EMC2 (IntAct/BioGRID) [PMID 26496610]; ESR2 (BioGRID) [PMID 29509190]; GSC2 (IntAct/BioGRID) [PMID 32296183]; LRP8 (IntAct/BioGRID) [PMID 26496610]; MORF4L1 (BioGRID) [PMID 26186194]; MYC (BioGRID) [PMID 30415952]; NCBP3 (IntAct/BioGRID) [PMID 26496610, 34079125]; NR2C2 (BioGRID) [PMID 30463901]; NTM (IntAct/BioGRID) [PMID 25416956]; NXF1 (BioGRID) [PMID 29395067]; PLEKHA4 (BioGRID) [PMID 31091453]; PRKAA2 (BioGRID) [PMID 19616115]; PRKN (BioGRID) [PMID 35256949]; PSMA6 (IntAct/BioGRID) [PMID 32296183]; RNASEH2A (IntAct/BioGRID) [PMID 26496610]; RTCB (BioGRID) [PMID 35271311]; THOC1 (IntAct/BioGRID) [PMID 26496610, 29395067]; THOC2 (IntAct/BioGRID) [PMID 26496610]; THOC5 (IntAct/BioGRID) [PMID 26496610]; THOC7 (IntAct/BioGRID) [PMID 26496610]; TOP3B (BioGRID) [PMID 35748872].
C19orf47 interacts with YWHAG (IntAct/BioGRID) [PMID 36931259]; YWHAH (IntAct/BioGRID) [PMID 36931259]; YWHAQ (IntAct/BioGRID) [PMID 36931259]; ZRANB1 (BioGRID) [PMID 35944360].